regulation of receptor recycling (GO:0001919)
Rattus norvegicus, miEAA, GO Annotations indirect mature

microRNAs (1):
rno-miR-181a-5p
